Organism: Homo sapiens
Source: Enrichr library huMAP
Set type: proteins that physically interact with the named protein or belong to its complex
Resource: http://proteincomplexes.org/

Genes (29):
DHX15, PRPF19, RBM26, U2SURP, CD2BP2, PRPF6, SNRPD1, CDC73, SNRPD2, EFTUD2, SF3A3, EIF2S2, SF3B2, LOC102724594, PRPF8, SRSF11, SF3A1, THOC2, RBM15, DHX9, SF3A2, SRRT, PRPF31, WBP11, KPNB1,
SNRPE, DDX5, USP39, DDX17

Set: CPSF6
